PMC5894239-12864 2018 4591 MOESM9 ESM.xlsx-ST12 Mir downregulated-Gene Name KLF6
Homo sapiens, Enrichr library Rummagene transcription factors

Study: PMC5894239
Set type: gene sets mined from supplementary tables of open-access papers
Resource: https://rummagene.com/

Genes (1000):
A4GALT AARS1 AASDHPPT ABHD2 ABHD6 ABRACL ACADS ACHE ACTC1 ACTN1 ACVR1 ACVR1B ADAM23 ADAMTS14 ADAMTS3 ADM2 ADRB1 AFF4 AFG1L AFM AGAP2 AKR1B10 AKR1B15 AKR1E2 ALKAL2
ALPG ALPI ALPK3 ALPP ALYREF AMPH ANAPC7 ANGPT2 ANKDD1B ANKRA2 ANKS4B ANO10 ANP32E ANXA4 AP5S1 AQP1 ARHGAP42 ARHGEF18 ARID3A ARID3B ARMC10 ARPC5 ARRB2 ARSJ ART4
ASB13 ASB15 ASCL4 ASPNAT ATOSB ATP1A1 ATP1B3 ATP2B3 ATP6V0E1 ATP8A1 ATRN ATXN3 ATXN7L3 AZIN1 B3GNT5 B3GNT9 B4GALNT3 BAG5 BAK1 BAMBI BARHL1 BATF2 BAX BCAT2 BCL2L1
BDNF BEND4 BEST3 BGN BHLHE40 BLVRB BMF BMP4 BMP5 BPIFA2 BRI3BP BSND BTBD19 BTBD3 BTC BTF3 BTG2 BYSL C2CD2 C8A C8orf44-SGK3 CA3 CA8 CABP2 CABP7
CACNA2D3 CACNG6 CADM4 CALY CAMK2A CAMK2N1 CAMKK1 CAMKV CAPN11 CAPN6 CASP7 CBLN2 CBLN3 CBX7 CC2D1B CCDC152 CCDC169-SOHLH2 CCDC175 CCDC18 CCDC180 CCDC25 CCDC6 CCDC86 CCL11 CCL13
CCL26 CCL8 CCNE2 CCNJ CCT6B CD247 CD300E CD37 CD53 CD63 CD69 CD99L2 CDC42SE1 CDCA5 CDH5 CDIP1 CDK11A CDK11B CDK2AP2 CDK5RAP1 CDK6 CDO1 CDPF1 CDV3 CEACAM16
CEACAM3 CEACAM4 CELF3 CHMP6 CHP2 CHRAC1 CHTF8 CIRSR CLDN16 CLDN22 CLEC5A CLPS CLSTN2 CMC4 CNEP1R1 COL25A1 COMMD7 CPEB3 CPNE9 CRHBP CRLF3 CRY2 CST3 CTDSP2 CTF1
CTPS2 CTSD CTSE CTU2 CYP24A1 CYP2S1 CYP3A43 CYP3A5 CYP4F22 CYYR1 DAB2IP DAPK3 DAZAP1 DBNDD2 DCAF6 DCP1A DCUN1D4 DCX DDI2 DDX1 DEFB129 DERPC DESI2 DHRS13 DHX15
DIRAS1 DIS3L2 DKKL1 DLG4 DLGAP1 DLX5 DLX6 DMRTA1 DMRTA2 DNAAF19 DNAJC11 DNAJC4 DNER DNTTIP1 DOCK3 DOLPP1 DRAM2 DRAXIN DSTN DUS1L DUS2 DUSP10 DUSP9 DYNC1I1 DYNC1LI1
DYNC1LI2 E2F7 EAF1 EDNRA EFNA3 EHF EIF3L EIF4E3 ELOVL2 ELP6 ENG ENSA ENTR1 EPHX1 ERCC8 ERGIC2 ERICH1 ETF1 ETV3 EVA1B EXTL1 F11 FAM110C FAM163B FAM167A
FAM184B FAM193B FAM20C FAM219A FAM221A FAM43A FAM43B FAM47E FAM47E-STBD1 FAM53B FAM53C FAP FASLG FAT2 FBXL19 FBXL5 FBXO3 FBXO33 FBXO45 FBXW4 FBXW7 FCER2 FCSK FGFBP3 FIBIN
FIGN FKBP14 FKBP9 FLT3LG FLYWCH1 FNIP1 FOS FOXD1 FOXG1 FOXN1 FOXO6 FOXP3 FOXS1 FPGS FSIP1 FUBP1 G3BP2 G6PC3 GABARAP GABBR2 GADD45G GAPDH GATA6 GBX2 GCNT1
GEMIN8 GET3 GIPC3 GJB4 GJB6 GJC1 GLT6D1 GLTP GLYR1 GNG10 GNG3 GOLGA7B GORASP1 GPN2 GPR155 GPR161 GPR171 GPR173 GPR62 GPR83 GPX3 GRAP GRAPL GRB7 GRIN2B
GSC2 GTF2IRD2 GTF2IRD2B GTPBP2 GUCA2B GYPA GYPB GYPE H2AC25 H3C13 H3C14 H3C15 H4C1 H4C11 H4C12 H4C13 H4C14 H4C15 H4C16 H4C2 H4C3 H4C4 H4C5 H4C6 H4C8
H4C9 HABP2 HAGH HAPLN2 HDGFL3 HEPHL1 HES2 HINFP HIPK3 HMG20B HMGB1 HMGN2 HMOX1 HNF1A HNRNPM HOXA3 HOXC12 HPGDS HS1BP3 HS3ST1 HSD17B11 HSPB6 HSPB8 HYLS1 ID4
IDNK IFI35 IFNGR1 IGF2BP2 IGF2R IGFBP3 IGLON5 IL10 IL1RAPL2 IL34 INO80D INSYN2A IPO13 IQSEC1 IQSEC2 IRF4 IRGC IRS2 IRX4 IRX5 ISM1 ISY1 ISY1-RAB43 ITM2C ITPRIPL2
JPT1 KAT8 KCNA5 KCNC3 KCNH6 KCNIP3 KCNJ2 KCNJ9 KCNK4 KCNQ3 KCTD2 KCTD7 KDM8 KEAP1 KHDRBS3 KIAA1328 KIAA1755 KIF19 KLF13 KLF4 KLHL20 KLHL21 KLHL42 KMT2D KRT24
KRT26 KRTAP1-1 KRTAP1-3 KRTAP1-4 KRTAP1-5 KRTAP10-1 KRTAP10-10 KRTAP10-11 KRTAP10-12 KRTAP10-2 KRTAP10-3 KRTAP10-4 KRTAP10-5 KRTAP10-6 KRTAP10-8 KRTAP10-9 KRTAP12-2 KRTAP12-3 KRTAP4-1 KRTAP4-11 KSR2 LASP1 LBH LCN8 LDAF1
LDB1 LDOC1 LELP1 LEMD2 LFNG LGALS12 LGALS9 LGALS9B LGALS9C LGI1 LHCGR LHFPL2 LHX8 LIMA1 LIN28A LIN28B LITAF LMAN1L LRFN2 LRRC10 LRRC18 LRRC4 LRRC58 LRRIQ1 LSMEM1
LURAP1 LY6E LYG2 LYSET LYSMD1 LYSMD3 LYZL6 MAN1B1 MAN2A1 MAN2C1 MAP2K7 MAP6D1 MAPK11 MARCHF9 MARK4 MAT1A MATK MC5R MCHR1 MDGA1 MDGA2 MEGF11 MEIS1 MEP1B METTL18
MEX3B MFHAS1 MFRP MFSD2A MIPOL1 MIX23 MKNK1 MKRN3 MLEC MLKL MLLT6 MMP13 MMP24 MMP3 MOB1B MOGAT2 MOGS MORC3 MOSPD3 MOXD1 MPC1 MRAP MRPL43 MRPL49 MRPS18A
MSANTD3-TMEFF1 MSX1 MTA2 MVB12B MYF5 MYL12A MYL12B MYO18A MYO5B MYOM3 MYORG MYOZ3 MZT1 NAA11 NAA15 NAA50 NAA60 NACC1 NALF2 NAPA NAPB NCK2 NECAB1 NEDD4 NEFM
NEU1 NEUROD6 NEUROG2 NFIC NICN1 NKX2-3 NLGN3 NMNAT3 NOVA1 NPFFR1 NPLOC4 NR6A1 NRARP NRSN2 NSFL1C NTN1 NTSR1 NUDCD3 NUDT10 NUDT11 NUPR1 ODAD2 OLFML2A ONECUT2 ONECUT3
OPALIN OR52W1 OR6K6 ORM1 ORM2 ORMDL1 ORMDL3 OSBPL1A OSBPL9 OVOL3 OXGR1 OXT P2RY1 PABPC1L PABPC1L2B PACRGL PACSIN1 PAIP2 PARL PARP6 PAX7 PCDH1 PCGF2 PCLAF PCOLCE2
PCSK7 PCTP PDSS2 PDYN PDZD4 PEG10 PFKFB3 PGM1 PGM2 PGPEP1 PHB2 PHLDA2 PHYHIP PI4K2B PIANP PID1 PIGG PIP4K2A PITHD1 PKIG PKMYT1 PLA2G2C PLA2G2D PLA2G2F PLA2G5
PLEKHA8 PLEKHA8P1 PLEKHB2 PLK2 PLLP PLN PLVAP PNKD PNRC1 PODXL POGZ POLE4 POLR2J POLR2J2 POLR2J3 POU5F1 POU5F1B PPARG PPIP5K1 PPM1D PPM1N PPP1R14C PPP1R2 PPP1R2B PPP1R2P1
PPP1R37 PPP2R3A PPP2R5B PRB1 PRB2 PRB3 PRB4 PRDM1 PRDX2 PRH1 PRH2 PRKAA2 PRKN PRKX PRKY PROK1 PRPH2 PRR18 PRRG2 PRSS37 PRXL2A PSMB11 PSMB8 PSMD5 PTGES
PTP4A1 PTPN2 PTTG1IP PURA PXDC1 PXK RAB1A RAB20 RAB24 RAB28 RAB32 RAB43 RAB5C RABAC1 RABGEF1 RAD23B RAD54B RAD54L2 RANBP10 RAPGEF4 RARB RASSF8 RBFOX3 RBM47 RBPMS2
RCOR2 REEP3 REEP5 REEP6 RET RFPL4B RFXANK RGS18 RGS8 RHBDL2 RILPL2 RIPPLY1 RNASEH2C RNF167 RNF185 RPL15 RPL7L1 RPS19BP1 RPS9 RRAD RSPO4 RTF2 RTL8A RTL8B RTL8C
RUFY3 RXFP3 S100A11 S100A14 S100B S1PR2 SAA4 SACK1F SAMD10 SAMD12 SAMD13 SASH3 SBDS SCAMP5 SCARB1 SCN3B SCN4B SCN9A SCRT2 SDCBP SEC13 SEMA4C SEMA4D SERPINE2 SERPINH1
SGCE SGK1 SGK3 SH2D4B SH3BGRL2 SH3BGRL3 SH3TC2 SHISA6 SHISA7 SHISAL1 SIRT2 SIX2 SKA2 SKOR1 SLC10A3 SLC12A5 SLC16A2 SLC16A8 SLC17A1 SLC17A6 SLC1A2 SLC1A6 SLC2A1 SLC35D3 SLC37A2
SLC39A10 SLC39A9 SLC5A6 SLC6A13 SLC7A10 SLC8A1 SLC8A2 SLCO2B1 SLITRK2 SLN SMAP1 SMARCA5 SMC3 SMIM20 SMIM3 SMOX SMPD3 SMTNL1 SNAPC3 SNN SNTA1 SNTG2 SNURF SNX33 SOBP
SOCS1 SOCS5 SOHLH2 SOST SOWAHD SOX10 SP5 SP6 SP8 SPAST SPG21 SPHKAP SPOCD1 SPP2 SPPL2C SPRYD4 SPTBN2 SPTLC3 SPZ1 SREK1 SRF SRP14 SRRM4 SRSF7 SRXN1
SSBP3 ST6GALNAC3 ST8SIA2 STAC3 STARD13 STAT6 STEAP1 STEAP1B STIM2 STK40 STX1B STX2 STX3 SUCLG2 SV2B SYNDIG1L SYNGR1 SYNGR3 SYNRG SYT5 SZRD1 TAB2 TAF13 TBC1D14 TBL1X
TBL1Y TCF21 TECTB TENT4A TET2 TEX19 TEX35 TFAP2C TFDP1 TFDP3 TFRC TGFBR1 THEM6 THOC7 TIFAB TIPRL TLCD1 TLE5 TLR6 TMEFF1 TMEM120B TMEM125 TMEM144 TMEM165 TMEM167A
TMEM170B TMEM178B TMEM183A TMEM183BP TMEM213 TMEM254 TMEM38B TMEM40 TMEM69 TMSB10 TMX1 TNFSF14 TNFSF4 TNRC6A TNS1 TNXA TNXB TOB1 TOMM7 TOR2A TPK1 TRAF1 TREML1 TRIAP1 TRIM14
TRIM71 TRMT112 TRUB1 TSC22D3 TSEN54 TSHZ2 TSPAN18 TSPAN9 TTC19 TTLL6 TTLL7 TTPA TTYH3 TUBB4A TVP23B TVP23C TVP23C-CDRT4 TXNDC2 TXNL4A U2AF2 UBE2E2 UBE2G1 UBE2I UBE2L3 UBE2L5
UBFD1 UBTF UCMA UCP3 UGCG UGP2 UGT2A1 ULBP1 ULBP2 ULBP3 UNC45B UPF3A USB1 USP33 USP38 USP48 USP54 UTP14A UTP14C UTS2 UXT VAMP2 VAT1L VGLL1 VHL
VILL VPS4B VRK1 VWC2L WARS2 WASHC3 WASL WDR82 XKR7 XKR9 XKRX YBX3 YWHAB YWHAG ZBED3 ZBTB12 ZBTB16 ZC3HC1 ZDHHC20 ZFP62 ZGLP1 ZMYND11 ZNF2 ZNF213 ZNF23
ZNF267 ZNF286A ZNF286B ZNF3 ZNF354C ZNF367 ZNF397 ZNF488 ZNF496 ZNF592 ZNF629 ZNF688 ZNF710 ZNF821 ZNF836 ZNF841 ZNF880 ZNG1A ZNG1B ZNG1C ZNG1E ZNG1F ZNHIT3 ZNHIT6 ZNRF1
